sensory epithelium regeneration (GO:0070654)
Danio rerio, FishEnrichr library GO Biological Process 2018

Set type: genes annotated to a Gene Ontology biological process

Genes (15):
apobec2a, apobec2b, ascl1a, cdh2, dkk1a, dkk1b, fzd2, hbegfa, insm1a, mdka, six3b, tgif1, wnt2ba, wnt4, wnt8b
